Organism: Homo sapiens
Source: miEAA, GO Annotations indirect mature

microRNAs (43):
- hsa-miR-516b-3p
- hsa-miR-6739-3p
- hsa-miR-4530
- hsa-miR-3977
- hsa-miR-6839-5p
- hsa-miR-378j
- hsa-miR-3662
- hsa-miR-3143
- hsa-miR-22-5p
- hsa-miR-6885-3p
- hsa-miR-10a-3p
- hsa-miR-4308
- hsa-miR-338-3p
- hsa-miR-516a-3p
- hsa-miR-493-5p
- hsa-miR-4445-5p
- hsa-miR-5571-5p
- hsa-miR-515-5p
- hsa-miR-3692-3p
- hsa-miR-224-3p
- hsa-miR-4677-5p
- hsa-miR-140-3p
- hsa-miR-3913-3p
- hsa-miR-519e-5p
- hsa-miR-136-5p
- hsa-miR-4690-3p
- hsa-miR-489-3p
- hsa-miR-383-3p
- hsa-miR-6875-3p
- hsa-miR-7156-5p
- hsa-miR-6779-3p
- hsa-miR-23a-3p
- hsa-miR-2115-5p
- hsa-miR-7162-5p
- hsa-miR-2116-5p
- hsa-miR-23c
- hsa-miR-5685
- hsa-miR-5586-5p
- hsa-miR-199a-3p
- hsa-miR-4273
- hsa-miR-130a-5p
- hsa-miR-1180-3p
- hsa-miR-23b-3p

microRNA set: positive regulation of neutrophil migration (GO:1902624)
